Curated Gene Ontology annotations of one organism
Evidence codes: EXP inferred from experiment; IDA direct assay; ISS sequence or structural similarity; NAS non-traceable author statement

cellular respiration (biological process, GO:0045333)
- PNO (Pyruvate dehydrogenase [NADP(+)], mitochondrial): involved in, IDA PMID:12623066

long-chain fatty acid biosynthetic process (biological process, GO:0042759)
- D4 (Acyl-lipid (7-3)-desaturase): involved in, IDA PMID:12911321

photosynthetic electron transport chain (biological process, GO:0009767)
- petB (Cytochrome b6): involved in, NAS PMID:12837550

unsaturated fatty acid biosynthetic process (biological process, GO:0006636)
- D4: involved in, IDA PMID:12911321

chloroplast (cellular component, GO:0009507)
- petA (Cytochrome f, chloroplastic): located in, IDA PMID:12837550
- PSBP (Oxygen-evolving enhancer protein 2): located in, IDA PMID:12837550
- P83688 (Cytochrome b6/f complex 12.6 kDa peptide): located in, IDA PMID:12837550

cytochrome b6f complex (cellular component, GO:0009512)
- petB: part of, IDA PMID:12837550
- petD (Cytochrome b6-f complex subunit 4, chloroplastic): part of, IDA PMID:12837550

mitochondrial inner membrane (cellular component, GO:0005743)
- P20114 (Cytochrome c1, heme protein): located in, ISS
- P43265 (Ubiquinol-cytochrome-c reductase complex core protein 2, mitochondrial): located in, ISS
- P43264 (Ubiquinol-cytochrome-c reductase complex core protein I, mitochondrial): located in, ISS

mitochondrion (cellular component, GO:0005739)
- PNO: located in, IDA PMID:12623066; located in, IDA PMID:11319255

motile cilium (cellular component, GO:0031514)
- pacB (Photoactivated adenylate cyclase subunit beta-like protein FB): located in, IDA PMID:16121285; located in, IDA PMID:11875575
- pacA (Photoactivated adenylate cyclase subunit alpha-like protein ST-): located in, IDA PMID:16121285; located in, IDA PMID:11875575

5'-3' RNA polymerase activity (molecular function, GO:0034062)
- rpoC2 (DNA-directed RNA polymerase subunit beta''): enables, ISS
- rpoC1 (DNA-directed RNA polymerase subunit beta'): enables, ISS

GTPase activity (molecular function, GO:0003924)
- TUBA (Tubulin alpha chain): enables, ISS

NAD binding (molecular function, GO:0051287)
- TER (Trans-2-enoyl-CoA reductase): enables, IDA PMID:15569691

NADP binding (molecular function, GO:0050661)
- TER: enables, IDA PMID:15569691

adenylate cyclase activity (molecular function, GO:0004016)
- pacA: enables, IDA PMID:11875575
- pacB: enables, IDA PMID:11875575

inorganic diphosphate phosphatase activity (molecular function, GO:0004427)
- P81987 (Inorganic pyrophosphatase): enables, EXP PMID:16313235

oxidoreductase activity, acting on paired donors, with oxidation of a pair of donors resulting in the reduction of molecular oxygen to two molecules of water (molecular function, GO:0016717)
- D4: enables, IDA PMID:12911321

photoreceptor activity (molecular function, GO:0009881)
- pacA: enables, IDA PMID:11875575
- pacB: enables, IDA PMID:11875575

pyruvate dehydrogenase (NADP+) activity (molecular function, GO:0050243)
- PNO: enables, IDA PMID:12623066

quinol-cytochrome-c reductase activity (molecular function, GO:0008121)
- P20114: enables, ISS

trans-2-enoyl-CoA reductase (NADH) activity (molecular function, GO:0050343)
- TER: enables, IDA PMID:15569691

Organism: Euglena gracilis
